Relations of Homo sapiens SLC25A35 in MSigDB transcription factor motif sets, through Pathway Commons

SLC25A35 has its expression controlled by CEBPA; CEBPB; CEBPD; HNF4A; NF1; NR2F2; PCBP1; PITX2; POU2F1; SMAD4; TCF3; TFAP4; TFCP2.